griseum centrale
Danio rerio, Alliance of Genome Resources curated wild-type expression

Hindbrain nucleus which is longitudinally oriented and situated along the ventral fourth ventricle and extends rostrally up to the level of the tegmentum of the midbrain. From Neuroanatomy of the Zebrafish Brain.

Identifier: ZFA:0000518
Synonyms: central gray; central grey
Parent terms: is a hindbrain nucleus; part of medulla oblongata
Aspect: zebrafish anatomy

Genes expressed here (30):
- adra2a (adrenoceptor alpha 2A): (Adult, immunohistochemistry) PMID:18300261
- anos1a (anosmin 1a): (Adult, RNA in situ) PMID:22472058
- anos1b (anosmin 1b): (Adult, RNA in situ) PMID:22472058
- cdh6 (cadherin 6): (Adult, RNA in situ) PMID:25612302
- creb1a (cAMP responsive element binding protein 1a): (Adult, immunohistochemistry) PMID:17531969
- crhr1 (corticotropin releasing hormone receptor 1): (Larval:Day 4, RNA in situ) PMID:18985751
- cyp19a1b (cytochrome P450 family 19 subfamily A member 1b): (Adult, RNA in situ) PMID:15474538
- hcrtr2 (hypocretin receptor 2): (Adult, RNA in situ) PMID:17941721
- hrh3 (histamine receptor H3): (Adult, RNA in situ) PMID:32743878
- htr1ab (5-hydroxytryptamine receptor 1A b): (Adult, RNA in situ) PMID:18839395
- kiss1ra (KISS1 receptor a): (Adult, immunohistochemistry) PMID:31471710
- maoa (monoamine oxidase a): (Adult, RNA in situ) PMID:16917825
- mchr1b (melanin-concentrating hormone receptor 1b): (Adult, RNA in situ) PMID:19827161
- mir92b (microRNA 92b): (Adult, RNA in situ) PMID:17711588
- msi1b (musashi RNA binding protein 1b): (Adult, RNA in situ) PMID:23723983
- mt2 (metallothionein 2): (Adult, RNA in situ) PMID:26571427
- nos1 (nitric oxide synthase 1 (neuronal)): (Adult, RNA in situ) PMID:28951000
- pcdh17 (protocadherin 17): (Adult, RNA in situ) PMID:25612302
- pcdh19 (protocadherin 19): (Adult, RNA in situ) PMID:25612302
- penka (proenkephalin a): (Larval:Day 4, RNA in situ) PMID:18985751
- pmch (pro-melanin-concentrating hormone): (Adult, immunohistochemistry) PMID:19827161
- prom1b (prominin 1 b): (Adult, RNA in situ) PMID:23723983
- prr12a (proline rich 12a): (Adult, RNA in situ) PMID:38674426
- prr12b (proline rich 12b): (Adult, RNA in situ) PMID:38674426
- prr7 (proline rich 7 (synaptic)): (Adult, RNA in situ) PMID:29038508
- prune2 (prune homolog 2 with BCH domain): (Adult, RNA in situ) PMID:28300657
- rln3a (relaxin 3a): (Larval:Day 4, RNA in situ) PMID:18985751; (Larval:Day 4, RNA in situ) PMID:19780785; 1 more
- slc6a3 (solute carrier family 6 member 3): (Juvenile:Days 30-44, RNA in situ) PMID:20017209
- tac1 (tachykinin precursor 1): (Adult, RNA in situ) PMID:22430310
- ucn1 (urocortin 1): (Adult, RNA in situ) PMID:17436299
